Organism: Homo sapiens
Source: miEAA, miRWalk GO mature

microRNAs (16):
- hsa-miR-183-5p
- hsa-miR-21-5p
- hsa-miR-34a-5p
- hsa-miR-375-3p
- hsa-miR-335-5p
- hsa-miR-590-3p
- hsa-let-7b-5p
- hsa-miR-124-3p
- hsa-miR-196a-5p
- hsa-miR-7-5p
- hsa-miR-19b-3p
- hsa-miR-106a-5p
- hsa-miR-155-5p
- hsa-miR-98-5p
- hsa-miR-130b-3p
- hsa-miR-26b-5p

microRNA set: GO0004745 retinol dehydrogenase activity
